Disease: Coffin-Siris syndrome 12
Species: Homo sapiens
Database: GenCC gene-disease validity submissions
Identifier: MONDO:0025699

Genes (1):
- BICRA (BRD4 interacting chromatin remodeling complex associated protein): moderate (autosomal dominant, Ambry Genetics); strong (autosomal dominant, G2P) PMID:33232675; strong (autosomal dominant, PanelApp Australia) PMID:33232675
